BL1461 (MAD2L1)
Homo sapiens, Harmonizome dataset NURSA Protein Complexes

Set type: protein complex
Association: protein-protein complex associations by identification of protein in complex recovered using IP-MS
Measurement: protein complex by immuno-precipitation followed by mass spectrometry

Genes (495):
NDRG1, RRM2B, CDK13, ECPAS, TSG101, MED17, EEF1A1, CNOT2, RAB11FIP1, NTPCR, ANLN, EIF3D, RAVER1, GTF3C3, NCOR2, MARS1, MED1, TEKTIP1, PLOD2, TUBB6, CDK3, RIN1, WRNIP1, CAPZB, TNPO2,
EFHD1, UBE2S, ARF4, RIF1, XRCC6, GAPVD1, AHSA1, DCD, YRDC, CNOT7, RUVBL2, OXSR1, RPS3, EP400, UBE2NL, PCBP3, DCAF15, RRM2, NUMA1, CNOT1, RPA3, RFX3, TUBB2A, GTF3C1, MMS19,
PPFIA3, TRUB1, HNRNPH1, DHX9, RPS14, EIF2S1, IPO4, POLD1, RPL19, RPS27A, CMIP, DIAPH3, FLNA, NBN, MYCBP2, HNRNPAB, MAPRE1, TUBB4B, EIF2AK4, RIPOR1, RBBP7, PLEC, UBE2N, PRDX2, PSMB3,
RPL14, DNM2, MTA1, TCP1, DDX6, MAD2L1, SF3B1, SEPTIN2, TIAL1, TBC1D4, EXOC1, ZBTB40, TTF2, S100A4, SNX8, PHGDH, CHD5, KIF2C, TK1, NUP153, TTK, MTA3, PARP1, SMC2, SH3GL1,
TKT, XPO1, RFC5, PSME3, MAP2K7, UBR5, CNOT9, SEPTIN7, WEE1, PGK1, PPP2R1A, CHD8, DYNLL2, SRP68, IRF2BP1, SNRPD3, PMS1, DYNC1H1, TARDBP, NACA, CSTA, IPO5, MED23, SHC1, MYL6,
DNAJC13, RBBP4, HNRNPU, FLII, LARS1, CCT5, SCAF4, APPL1, DDX19A, GPI, COPB1, MATR3, EEF1A2, ARF5, FHL3, GRB10, HSPA1B, TUBA4A, U2AF2, TOP2A, RAD50, CCNB1, COPA, TIMELESS, GMPS,
RAD54B, ORC6, VIM, SYDE1, SETD1A, ATXN10, RFC3, CCDC170, RACGAP1, NAT10, CDK2, CCT6A, CNOT3, RFC1, NUP58, PATL1, GAPDH, STK25, CNOT12, CSE1L, MRE11, LDHB, ZNF598, SBNO1, HLTF,
ARFGEF2, PNN, ANXA5, EIF3F, SNX3, RPLP2, SEPTIN6, MTAP, RPSA, SNRPB2, RANGAP1, NUCLEOLIN, KPNB1, HDAC1, MAD2L1BP, HDAC2, MORC3, NPM1, YWHAE, ZC3HAV1L, PPIA, HSP90B1, RFC4, YBX1, YWHAG,
TLN1, EHD1, SMC3, DDX19B, PDIA6, TUBB7P, SNRNP200, SCRIB, PDCD10, AIP, WNK1, CCT3, TRIM28, RCN1, GPN1, ARHGEF2, EXOC4, EEF1G, HSPA8, HCFC1, C4B, RPA2, NIBAN2, HSPA2, SEPTIN9,
DES, TRRAP, ILF2, COPS5, PDCD6IP, MSH6, ETS2, HNRNPK, CENPM, RPL13, HNRNPLL, SMC1A, PICALM, MOB1A, TXN, MYH9, EIF4H, HNRNPA1, DNAJA1, YKT6, PDXDC1, EIF4A3, ANXA7, ANXA1, TUBB,
IARS1, NCAPG2, RPL10A, IPO8, ARHGAP5, API5, S100A9, DNM1L, GABPA, SCAF8, KIF23, PRDX1, ERCC5, EPRS1, TNPO3, MLH1, H2AC7, HEATR5A, TBC1D23, PMVK, CCT2, LTN1, EIF4A1, UBE2K, TANC1,
PTBP1, RPL7, IQGAP1, RAD51AP1, DCTN1, CDK2AP1, HAUS6, NELFA, U2SURP, DDX3Y, DIS3, KHDRBS1, EEF2, FUBP1, SMARCB1, DNAJB5, RPS8, HSPB1, RPA1, PLA2G4A, CLASP2, HDLBP, POU2F3, KIF11, STAT6,
TPX2, ATP6V1H, RAD21, LDHA, GATAD2B, DNM3, STAT3, NFATC2IP, ARFGAP2, INO80, SEC16A, HSPA5, GATAD2A, ACTB, PLOD3, RBBP5, HMG20B, PFKP, DDX52, SET, TPI1, HNRNPUL2, LMNA, PKN2, AFG2A,
HSP90AA1, COPG1, TNPO1, CNN2, LRRC40, HNRNPM, LYZ, RPS6KA4, FLYWCH2, FAF1, SNAPC4, HSP90AB1, BAG6, U2AF1, NELFB, ANXA2, MSH2, DDX5, PCBP1, COPG2, ATP10B, CTTN, UBA1, SMARCC2, DDX39A,
SEPTIN8, EEF1B2P3, CPSF7, NSDHL, DDX46, RIC8B, PBRM1, CHERP, PLIN3, NEK7, TUBG2, XRCC5, CNOT11, HUWE1, VPS28, RBM25, EIF3CL, EIF4G1, RUVBL1, KIAA0753, DEPDC7, HSPA6, ARF6, IPO9, MAD1L1,
SNW1, POLR3A, RFC2, UIMC1, PUM1, CDKN2AIP, PHF21A, CHD4, ADNP, RALGAPB, RIOK1, ACTL6A, PDS5A, UBA5, FKBP15, AKAP12, MAP2K2, ELOC, GIGYF2, CTNNA1, TRIM33, GTPBP1, DOCK7, FASN, TUBA1B,
TRIM56, PRDX6, NUDC, DSG1, HSPD1, SRRM2, RXRB, PAPSS2, LDLRAP1, MBD3, RRN3, RBMXL1, TUBA3E, SMARCAD1, DSP, VPS50, SMCHD1, RBM39, PKM, SYMPK, INTS1, EHBP1L1, ACTG2, KPNA1, DDIT4,
MAGED2, USO1, AHNAK, KDM5B, TOPBP1, S100A7, CAND1, EIF3K, CCAR2, TUBA1C, RFX5, HSPA1L, DPY19L4, GCN1, MAP2K1, CCT8, USP10, SMC4, TUBGCP2, KPNA4, NELFCD, FIS1, ARHGAP1, CCT4, ARF3,
FANCI, ACTC1, CHTF18, COPZ1, PSMC6, PUF60, RPLP0, XRN2, MTA2, CAPG, TRIP13, TBC1D9B, ELAVL1, TOP2B, SFN, CLASP1, EIF4A2, ARMC7, ATXN1L, PRPH, CCT7, DIAPH1, ACTG1, TGIF2, GTF2I,
NUP155, FEN1, ENO1, RPS27P9, DIDO1, MLKL, SMARCA4, ABCF3, EIF2S2, DDX17, ATR, CTNND1, HELLS, CKAP5, EIF4G3, KIFC1, UBA52, CUL4B, PCBP2, GTF3C2
